BDUR
Caenorhabditis elegans, Alliance of Genome Resources curated wild-type expression

Neuron, process runs along excretory canal and into ring, unique darkly staining synaptic vesicles

Identifier: WBbt:0003811
Parent terms: is a BDU; is a embryonic cell

Genes expressed here (65):
- aex-6 (small monomeric GTPase): (Nematoda Life Stage, in situ reporter) PMID:26096732
- aha-1 (Aryl hydrocarbon receptor nuclear translocator homolog): (Nematoda Life Stage, in situ reporter) PMID:23825972
- ahr-1 (Aryl hydrocarbon receptor protein 1): (Nematoda Life Stage, in situ reporter) PMID:15136141
- cam-1 (Tyrosine-protein kinase receptor cam-1): (Nematoda Life Stage, in situ reporter) PMID:10556063; (Nematoda Life Stage, in situ reporter) PMID:10476968
- ceh-100 (Homeobox domain-containing protein): (L4 larva Ce, expression assay) PMID:32814896
- ceh-14 (LIM/homeobox protein ceh-14): (L4 larva Ce, in situ reporter) PMID:32814896; (Nematoda Life Stage, immunohistochemistry) PMID:10774727; 1 more
- ceh-18 (Homeobox protein ceh-18;POU domain protein): (L4 larva Ce, in situ reporter) PMID:32814896
- ceh-20 (Homeobox protein ceh-20): (L4 larva Ce, expression assay) PMID:32814896; (Nematoda Life Stage, in situ reporter) PMID:15750187
- ceh-21 (Homeobox protein ceh-21): (L4 larva Ce, in situ reporter) PMID:32814896
- ceh-30 (Homeobox protein ceh-30): (L4 larva Ce, in situ reporter) PMID:32814896
- ceh-38 (Homeobox protein ceh-38;One cut domain family member): (L4 larva Ce, in situ reporter) PMID:32814896
- ceh-39 (Homeobox protein ceh-39): (L4 larva Ce, in situ reporter) PMID:32814896
- ceh-41 (Homeobox domain-containing protein): (L4 larva Ce, in situ reporter) PMID:32814896
- ceh-43 (Homeobox domain-containing protein;Homeobox protein ceh-43): (L4 larva Ce, in situ reporter) PMID:32814896
- ceh-44 (Homeobox protein cut-like ceh-44): (L4 larva Ce, expression assay) PMID:32814896
- ceh-48 (One cut domain family member): (L4 larva Ce, in situ reporter) PMID:32814896
- ceh-58 (Homeobox domain-containing protein): (L4 larva Ce, expression assay) PMID:32814896
- ceh-74 (Homeobox domain-containing protein): (L4 larva Ce, in situ reporter) PMID:32814896
- ceh-82 (Homeobox domain-containing protein): (L4 larva Ce, in situ reporter) PMID:32814896
- ceh-88 (Homeobox domain-containing protein): (L4 larva Ce, in situ reporter) PMID:32814896
- ceh-89 (Homeodomain-only protein): (L4 larva Ce, expression assay) PMID:32814896
- chdp-1 (Calponin homology domain-containing protein): (adult Ce, in situ reporter) PMID:27415421; (fully-elongated embryo Ce, in situ reporter) PMID:27415421; 1 more
- dop-5 (G-protein coupled receptors family 1 profile domain-containing protein): (Nematoda Life Stage, in situ reporter) PMID:27984591
- egl-21 (Carboxypeptidase E): (Nematoda Life Stage, in situ reporter) PMID:12657671
- flp-10 (FMRF-Like Peptide): (Nematoda Life Stage, in situ reporter) PMID:15236235
- gab-1 (Gamma-aminobutyric acid receptor subunit beta): (Nematoda Life Stage, in situ reporter) PMID:27740909
- gcy-35 (Guanylate cyclase domain-containing protein;Soluble guanylate cyclase gcy-35): (Nematoda Life Stage, in situ reporter) PMID:15220933
- glr-8 (Ionotropic glutamate receptor L-glutamate and glycine-binding domain-containing protein): (Nematoda Life Stage, in situ reporter) PMID:11222641; (Nematoda Life Stage, in situ reporter) PMID:33378642
- goa-1 (Guanine nucleotide-binding protein G(o) subunit alpha): (Nematoda Life Stage, in situ reporter) PMID:7886454
- gpa-16 (Guanine nucleotide-binding protein alpha-16 subunit): (Nematoda Life Stage, in situ reporter) PMID:10192394
- hid-1 (Protein HID1): (Nematoda Life Stage, in situ reporter) PMID:26096732
- hlh-14 (Helix-loop-helix protein 14): (Nematoda Life Stage, in situ reporter) PMID:21698137
- inx-7 (Innexin;Innexin-7): (Nematoda Life Stage, in situ reporter) PMID:19621339
- kin-19 (Casein kinase I isoform alpha): (Nematoda Life Stage, in situ reporter) PMID:20711477
- lgc-37 (Ligand-Gated ion Channel): (Nematoda Life Stage, in situ reporter) PMID:27740909
- lin-14 (Protein lin-14): (Nematoda Life Stage, immunohistochemistry) PMID:1916265; (Nematoda Life Stage, immunohistochemistry) PMID:2922060
- lin-41 (Protein lin-41): (Nematoda Life Stage, expression assay) PMID:35622497
- mec-7 (Tubulin beta-1 chain): (Nematoda Life Stage, immunohistochemistry) PMID:8187641; (Nematoda Life Stage, immunohistochemistry) PMID:7983175
- nlp-1 (Neuropeptide-like protein 1): (Nematoda Life Stage, in situ reporter) PMID:11717458
- nlp-15 (Neuropeptide-Like Protein): (Nematoda Life Stage, in situ reporter) PMID:11717458
- npr-4 (G-protein coupled receptors family 1 profile domain-containing protein): (Nematoda Life Stage, in situ reporter) PMID:19356718
- ntr-1 (G-protein coupled receptors family 1 profile domain-containing protein;Nematocin receptor 1): (Nematoda Life Stage, in situ reporter) PMID:23112336
- pag-3 (Zinc finger protein GFI1 homolog pag-3): (Nematoda Life Stage, in situ reporter) PMID:9169852; (Nematoda Life Stage, immunohistochemistry) PMID:11923211
- pdf-2 (Pigment dispersing factor homolog pdf-2): (Nematoda Life Stage, in situ reporter) PMID:19686386
- pkc-1 (Protein kinase C;Protein kinase C-like 1B): (Nematoda Life Stage, immunohistochemistry) PMID:8132661
- poml-1 (PON (paraoxonase) and MEC-6 Like): (Nematoda Life Stage, in situ reporter) PMID:26941331
- pxf-1 (Rap guanine nucleotide exchange factor;Rap guanine nucleotide exchange factor 2): (Nematoda Life Stage, in situ reporter) PMID:15525675
- rhgf-2 (DH domain-containing protein): (Nematoda Life Stage, in situ reporter) PMID:22363657
- sad-1 (Serine/threonine kinase SAD-1): (Nematoda Life Stage, in situ reporter) PMID:31322498
- ser-2 (G-protein coupled receptors family 1 profile domain-containing protein;Tyramine receptor Ser-2): (Nematoda Life Stage, in situ reporter) PMID:15569254; (Nematoda Life Stage, in situ reporter) PMID:14568548
- slt-1 (Slit homolog 1 protein): (Nematoda Life Stage, in situ reporter) PMID:11604136
- srab-12 (Serpentine Receptor, class AB (class A-like)): (Nematoda Life Stage, in situ reporter) PMID:15618405
- srab-8 (Serpentine Receptor, class AB (Class A-like)): (Nematoda Life Stage, in situ reporter) PMID:29293491
- sre-4 (Serpentine Receptor, class E (Epsilon)): (Nematoda Life Stage, in situ reporter) PMID:29293491
- sri-1 (Serpentine Receptor, class H): (Nematoda Life Stage, in situ reporter) PMID:29293491
- srv-27 (G-protein coupled receptors family 1 profile domain-containing protein): (Nematoda Life Stage, in situ reporter) PMID:29293491
- unc-36 (Voltage-dependent calcium channel unc-36): (Nematoda Life Stage, in situ reporter) PMID:16838374
- unc-53 (Adapter protein unc-53;Calponin-homology (CH) domain-containing protein): (Nematoda Life Stage, in situ reporter) PMID:12091307
- unc-62 (Homeobox protein unc-62): (L4 larva Ce, in situ reporter) PMID:32814896
- unc-69 (Short coiled-coil protein;Short coiled-coil protein homolog): (Nematoda Life Stage, in situ reporter) PMID:16725058
- unc-86 (Transcription factor unc-86): (Nematoda Life Stage, in situ reporter) PMID:33378642; (Nematoda Life Stage, immunohistochemistry) PMID:2257628; 1 more
- unc-9 (Innexin;Innexin unc-9): (Nematoda Life Stage, in situ reporter) PMID:19621339
- zag-1 (Zinc finger E-box-binding homeobox protein zag-1): (L4 larva Ce, in situ reporter) PMID:32814896
- zfh-2 (Zinc Finger and Homeobox;Zinc finger homeobox protein 4;Zinc finger protein): (L4 larva Ce, expression assay) PMID:32814896
- zig-3 (Zwei Ig domain protein zig-3): (Nematoda Life Stage, in situ reporter) PMID:26096732
